Organism: Homo sapiens
Source: miEAA, NPInter mature

microRNAs (47):
hsa-miR-4265 hsa-miR-4296 hsa-miR-26b-3p hsa-miR-29b-2-5p hsa-miR-302e hsa-miR-4319 hsa-miR-125b-1-3p hsa-miR-20a-3p hsa-miR-92a-1-5p hsa-miR-568 hsa-miR-4458 hsa-miR-106a-3p hsa-miR-302d-3p hsa-miR-520e-3p hsa-miR-26a-2-3p hsa-miR-93-3p hsa-miR-520d-3p hsa-miR-3130-3p hsa-miR-373-3p hsa-miR-32-3p hsa-miR-92b-3p hsa-miR-20b-3p hsa-miR-1297 hsa-miR-4500 hsa-miR-25-3p
hsa-miR-125a-3p hsa-miR-331-3p hsa-miR-363-3p hsa-miR-302b-3p hsa-miR-367-3p hsa-miR-520c-3p hsa-miR-186-3p hsa-miR-302c-3p hsa-miR-520a-3p hsa-miR-4322 hsa-miR-193b-3p hsa-miR-98-5p hsa-miR-526b-3p hsa-miR-302a-3p hsa-miR-17-3p hsa-miR-29a-3p hsa-miR-3144-3p hsa-miR-106b-3p hsa-miR-519d-3p hsa-miR-520b-3p hsa-miR-372-3p hsa-miR-29c-3p

microRNA set: ZNF512B
